Compound: E7449
Species: Homo sapiens
Database: Probes & Drugs

Targets (4):
- PARP2 (poly(ADP-ribose) polymerase 2): inhibitor; biochemical pActivity 8.85
- PARP1 (poly(ADP-ribose) polymerase 1): inhibitor; biochemical pActivity 8.85; drug target
- TNKS (tankyrase): inhibitor; biochemical pActivity 7.3
- TNKS2 (tankyrase 2): inhibitor; biochemical pActivity 7.3
